negative regulation of neutrophil activation
Homo sapiens, miEAA, miRPathDB GO Biological process mature

microRNAs (1):
hsa-miR-18a-5p
